# HP_HEMORRHAGE_OF_THE_EYE

Organism: Homo sapiens
Source: MSigDB 2026.2.Hs, Human Phenotype Ontology

Hemorrhage of the eye. Bleeding from vessels of the various tissues of the eye. [https://orcid.org/0000-0003-2945-4463]

Members (53):
ABCC6, APOE, ARPC1B, ATOH7, ATP6V0A2, ATP6V1A, ATP6V1E1, BEST1, CAPN5, CFH, CFHR1, CFHR3, CFI, COL4A1, COL4A3, COL4A4, COL4A5, CTNNB1, DNM2, DST, EFEMP1, ENPP1, ERCC6, ERCC8, ESAM,
FCGR2C, FZD4, GCDH, HBB, HMCN1, HYAL2, IFNG, IKBKG, LAMB2, LRP5, MYD88, NDP, PRF1, PROC, RANBP2, RB1, RS1, SBDS, SMC5, TERC, TERT, TNXB, TREX1, TSPAN12, XYLT1,
XYLT2, ZEB2, ZNF408

Exact source: HP:0011885
